Disease: autosomal recessive intellectual developmental disorder 13
Species: Rattus norvegicus
Database: Alliance of Genome Resources disease annotations
Description: An autosomal recessive intellectual developmental disorder that has material basis in homozygous mutation in the TRAPPC9 gene on chromosome 8q24.
Identifier: DOID:0081098
Synonyms: intellectual disability, autosomal recessive 13; INTELLECTUAL DISABILITY-OBESITY-BRAIN MALFORMATIONS-FACIAL DYSMORPHISM SYNDROME; mental retardation, autosomal recessive 13; MRT13; TRAPPC9-RELATED CONDITION; TRAPPC9-RELATED DISORDERS
Parent terms: is a autosomal recessive intellectual developmental disorder
Evidence codes: IEA electronic annotation

Associated genes (1):
- Trappc9 (trafficking protein particle complex subunit 9): implicated via orthology, IEA based on TRAPPC9 (Hsa)
